GO term: ATP-dependent polynucleotide 5'-hydroxyl-kinase activity
Species: Mus musculus
Database: Gene Ontology annotations
Description: Catalysis of the reaction: ATP + 5'-dephosphopolynucleotide = ADP + 5'-phosphopolynucleotide. The polynucleotide may be DNA or RNA.
Identifier: GO:0051734
Parent terms: is a polynucleotide 5'-hydroxyl-kinase activity
Child terms with annotated genes: ATP-dependent polydeoxyribonucleotide 5'-hydroxyl-kinase activity (4); ATP-dependent polyribonucleotide 5'-hydroxyl-kinase activity (2)
Aspect: molecular function
Evidence codes: IEA electronic annotation

Genes annotated directly (3):
- Clp1 (CLP1, cleavage and polyadenylation factor I subunit): enables, IEA
- Nol9 (nucleolar protein 9): enables, IEA
- Pnkp (polynucleotide kinase 3'- phosphatase): enables, IEA

Further genes annotated to more specific terms (1):
- N4bp2 (NEDD4 binding protein 2)
